GO term: oxidoreductase activity, acting on single donors with incorporation of molecular oxygen
Species: Homo sapiens
Database: Gene Ontology annotations
Description: Catalysis of an oxidation-reduction (redox) reaction in which hydrogen or electrons are transferred from one donor, and molecular oxygen is incorporated into a donor.
Identifier: GO:0016701
Parent terms: is a oxidoreductase activity
Child terms with annotated genes: oxidoreductase activity, acting on single donors with incorporation of molecular oxygen, incorporation of two atoms of oxygen (23); inositol oxygenase activity (1)
Aspect: molecular function
Evidence codes: EXP inferred from experiment; IEA electronic annotation; TAS traceable author statement

Genes annotated directly (4):
- ALOX5 (arachidonate 5-lipoxygenase): enables, TAS
- HPD (4-hydroxyphenylpyruvate dioxygenase): enables, IEA
- HPDL (4-hydroxyphenylpyruvate dioxygenase like): enables, IEA
- PTGS2 (prostaglandin-endoperoxide synthase 2): enables, EXP PMID:12391014; TAS

Further genes annotated to more specific terms (20):
ADI1, ADO, ALOX12, ALOX12B, ALOX15, ALOX15B, ALOXE3, BCO1, BCO2, CDO1, ETHE1, HAAO, HGD, IDO1, IDO2, MIOX, PIR, PTGS1, RPE65, TDO2
